Serrated adenocarcinoma
Homo sapiens, DisGeNET, all sources

UMLS: C3472623
Class: Neoplastic Process

Score below 0.1, mostly text-mined (11):
- BRAF (B-Raf proto-oncogene, serine/threonine kinase)
- KRAS (KRas proto-oncogene, GTPase)
- ACTB (actin beta)
- CD14 (CD14 molecule)
- HLA-DOA (major histocompatibility complex, class II, DO alpha)
- HPCA (hippocalcin)
- MRC1 (mannose receptor C-type 1)
- CXCL14 (C-X-C motif chemokine ligand 14)
- ANXA10 (annexin A10)
- CRCP (CGRP receptor component)
- MIR181A2 (microRNA 181a-2)
